# regulation of isotype switching to IgG isotypes

Organism: Xenopus laevis
Source: Gene Ontology annotations
Aspect: biological process
Evidence codes: ISS sequence or structural similarity

Any process that modulates the frequency, rate or extent of isotype switching to IgG isotypes.

Genes annotated directly (1):
- slc15a4.L (solute carrier family 15 member 4 L homeolog): acts upstream of or within, ISS

Identifier: GO:0048302
Synonyms: regulation of class switch recombination to IgG isotypes; regulation of class switching to IgG isotypes; regulation of isotype switch recombination to IgG isotypes
Parent terms: is a regulation of isotype switching
Regulates: regulates isotype switching to IgG isotypes
